Organism: Mus musculus
Source: Alliance of Genome Resources curated wild-type expression
Aspect: anatomical structure

Genes expressed here (155):
- Acvr2b: (TS11, RNA in situ) PMID:7748787; (TS13, RNA in situ) PMID:7748787
- Ahnak: (TS13, immunohistochemistry) PMID:14516657; (TS11, RNA in situ) PMID:11284963
- Aqp1: (TS24, RT-PCR) PMID:32542408; (TS26, RT-PCR) PMID:26847765; 3 more
- Aqp3: (TS21, RT-PCR) PMID:32542408; (TS24, western) PMID:32542408; 3 more
- Aqp7: (TS26, RT-PCR) PMID:26847765
- Aqp8 (aquaporin 8): (TS26, RT-PCR) PMID:26847765; (TS24, RT-PCR) PMID:32542408; 3 more
- Aqp9: (TS21, RT-PCR) PMID:32542408; (TS21, RT-PCR) PMID:26847765; 5 more
- Arid1b: (TS11, RNA in situ) PMID:21647563
- Ascl2: (TS17, RNA in situ) PMID:9874789; (TS15, RNA in situ) PMID:9874789; 7 more
- Atrx: (TS12, RNA in situ) PMID:7874112
- Bltp2: (TS13, RNA in situ)
- Bmal1: (TS22, RT-PCR) PMID:20450826; (TS26, RT-PCR) PMID:20450826; 3 more
- Bmp4: (TS11, RNA in situ) PMID:10894154; (TS11, RNA in situ) PMID:11291865; 1 more
- Ccn2: (TS11, immunohistochemistry) PMID:10595311
- Cd34: (TS17, immunohistochemistry) PMID:31591456
- Cdh1 (cadherin 1): (TS13, immunohistochemistry) PMID:31067460
- Cdx2: (TS11, RNA in situ) PMID:15505202
- Cebpa (CCAAT/enhancer binding protein alpha): (TS13, RNA in situ) PMID:21972064
- Cebpb: (TS13, immunohistochemistry) PMID:31067460; (TS11, RNA in situ) PMID:18448564; 1 more
- Cldn3: (TS12, RNA in situ) PMID:24633704
- Clock: (TS22, RT-PCR) PMID:20450826; (TS26, RT-PCR) PMID:20450826; 3 more
- Cry1 (cryptochrome circadian regulator 1): (TS24, RT-PCR) PMID:20450826; (TS26, RT-PCR) PMID:20450826; 3 more
- Cry2: (TS25, RT-PCR) PMID:20450826; (TS24, RT-PCR) PMID:20450826; 3 more
- Ctbp2: (TS11, knock-in reporter) PMID:12101226
- Ctnnb1: (TS15, immunohistochemistry) PMID:30718289
- Dbp: (TS25, RT-PCR) PMID:20450826; (TS24, RT-PCR) PMID:20450826
- Dlx3: (TS13, RNA in situ) PMID:18448564
- Dnajb6 (DnaJ heat shock protein family (Hsp40) member B6): (TS13, knock-in reporter) PMID:21972064; (TS13, knock-in reporter) PMID:10021343
- Dnmt3l: (TS11, RNA in situ) PMID:11934864
- Dsp: (TS13, immunohistochemistry) PMID:17409114
- Efhd2: (TS11, RNA in situ) PMID:18973680
- Efna3: (TS13, RNA in situ) PMID:16466970; (TS11, RNA in situ) PMID:16466970; 1 more
- Efnb1: (TS11, RNA in situ) PMID:10727869
- Eftud2: (TS11, RNA in situ) PMID:31276534
- Elf5: (TS11, RNA in situ) PMID:29532590; (TS11, immunohistochemistry) PMID:29884675
- Elk3 (ETS transcription factor ELK3): (TS13, RNA in situ) PMID:11287193
- Emilin1: (TS11, RNA in situ) PMID:12475644
- Eomes: (TS11, RNA in situ) PMID:10330500; (TS11, knock-in reporter) PMID:19830823
- Epo: (TS11, immunohistochemistry)
- Epor: (TS11, RNA in situ) PMID:15531367; (TS12, immunohistochemistry); 1 more
- Esrp1: (TS13, RNA in situ) PMID:23233200
- Esrrb: (TS11, RNA in situ) PMID:9285590; (TS11, RNA in situ) PMID:15505202; 2 more
- Esx1: (TS17, RNA in situ) PMID:9874789; (TS15, RNA in situ) PMID:9874789
- Etl4: (TS11, knock-in reporter) PMID:16204209
- Fgfr2: (TS11, RNA in situ) PMID:10330500
- Flrt3: (TS12, RNA in situ) PMID:18448090
- Fn1: (TS12, immunohistochemistry) PMID:376373
- Gadd45b: (TS11, RNA in situ) PMID:21843656
- Gadd45gip1: (TS11, RNA in situ) PMID:18200042
- Gata3: (TS11, RNA in situ) PMID:20081188
- Gcm1: (TS13, RNA in situ) PMID:21972064; (TS13, RNA in situ) PMID:10021343; 1 more
- Gpc1: (TS11, RNA in situ) PMID:17107664
- H2az1: (TS13, RNA in situ) PMID:26363621
- Hand1: (TS13, RNA in situ) PMID:21972064; (TS12, RNA in situ) PMID:7791788; 1 more
- Hdac1: (TS11, immunohistochemistry) PMID:12032080; (TS13, immunohistochemistry) PMID:12032080
- Hhex: (TS11, RNA in situ) PMID:9599004
- Hic2: (TS11, knock-in reporter) PMID:24748541
- Hmgb1: (TS13, RNA in situ) PMID:8180479
- Hspg2 (perlecan (heparan sulfate proteoglycan 2)): (TS11, immunohistochemistry) PMID:11084655
- Huwe1: (TS11, RNA in situ) PMID:23362347
- Id1: (TS11, RNA in situ) PMID:8989524
- Id2: (TS11, RNA in situ) PMID:8989524
- Ifrd1: (TS11, RNA in situ) PMID:9722946
- Ifrd2: (TS11, RNA in situ) PMID:9722946
- Igf2r (insulin-like growth factor 2 receptor): (TS12, immunohistochemistry) PMID:1964408
- Itga4: (TS13, RNA in situ) PMID:12021259; (TS13, knock-in reporter) PMID:12021259; 1 more
- Itga6: (TS11, RNA in situ) PMID:8573717
- Jag1: (TS13, RNA in situ) PMID:23665443; (TS11, RNA in situ) PMID:23665443
- Jag2: (TS11, RNA in situ) PMID:23665443; (TS13, RNA in situ) PMID:23665443
- Kdm5b: (TS11, RNA in situ) PMID:14613977
- Kif4: (TS11, RNA in situ) PMID:23362347
- Krt18: (TS13, immunohistochemistry) PMID:17409114
- Lama5: (TS13, immunohistochemistry) PMID:21972064
- Lef1: (TS11, RNA in situ) PMID:8223271
- Lrp4: (TS26, western) PMID:26847765
- Lrpap1: (TS23, RNA in situ) PMID:7514554
- Ly6e: (TS13, RNA in situ) PMID:23830620
- Mapk1: (TS11, immunohistochemistry) PMID:14566055
- Mapk3: (TS11, immunohistochemistry) PMID:14566055
- Mir465: (TS11, RNA in situ) PMID:35677715
- Mir465d (microRNA 465d): (TS11, RNA in situ) PMID:35677715
- Mirc5: (TS13, knock-in reporter) PMID:28935707; (TS11, knock-in reporter) PMID:28935707; 1 more
- Msx1: (TS11, RNA in situ) PMID:8861098
- Msx2: (TS11, RNA in situ) PMID:8861098
- Myc: (TS11, RNA in situ) PMID:9519870
- Nasp: (TS11, RNA in situ) PMID:10885754
- Ndrg2: (TS20, immunohistochemistry) PMID:16520977; (TS25, immunohistochemistry) PMID:16520977; 3 more
- Notch2: (TS13, RNA in situ) PMID:23665443; (TS11, RNA in situ) PMID:23665443
- Nr5a2: (TS11, RNA in situ) PMID:12972592
- Nr6a1: (TS11, RNA in situ) PMID:18448564; (TS13, RNA in situ) PMID:18448564
- Nsun2: (TS11, RNA in situ) PMID:23816522
- Nsun3: (TS11, RNA in situ) PMID:23816522
- Nsun4: (TS11, RNA in situ) PMID:23816522
- Nsun5: (TS11, RNA in situ) PMID:23816522
- Nsun6: (TS11, RNA in situ) PMID:23816522
- Nsun7: (TS11, RNA in situ) PMID:23816522
- Nxf7 (nuclear RNA export factor 7): (TS11, RNA in situ) PMID:23675524
- Olfm1: (TS11, RNA in situ) PMID:14613977
- Pagr1a: (TS12, RNA in situ) PMID:24633704; (TS11, RNA in situ) PMID:24633704
- Pcsk6: (TS11, RNA in situ) PMID:8698813
- Per1: (TS24, RT-PCR) PMID:20450826; (TS22, RT-PCR) PMID:20450826; 3 more
- Per2: (TS25, RT-PCR) PMID:20450826; (TS26, RT-PCR) PMID:20450826; 3 more
- Pgp: (TS13, immunohistochemistry) PMID:27731369
- Phlda2: (TS11, RNA in situ) PMID:12141432
- Plet1: (TS11, RNA in situ) PMID:22008794; (TS12, RNA in situ) PMID:17302988
- Ptma: (TS17, RNA in situ) PMID:8866647
- Ptpn12: (TS12, RNA in situ) PMID:17070019
- Rbm20: (TS11, RNA in situ) PMID:35476669
- Rhox4b: (TS11, RNA in situ) PMID:14648851; (TS12, RNA in situ) PMID:14648851; 1 more
- Rhox5: (TS11, RNA in situ) PMID:7958444; (TS11, immunohistochemistry) PMID:7958444
- Rspo3: (TS12, RNA in situ) PMID:16963017; (TS12, knock-in reporter) PMID:16963017
- Rybp: (TS13, immunohistochemistry) PMID:16055728
- Sdc1: (TS11, immunohistochemistry) PMID:1765004
- Sftpa1: (TS26, RT-PCR) PMID:26847765
- Shisa5: (TS11, RNA in situ) PMID:17481602
- Slc2a1: (TS11, RNA in situ) PMID:1289053
- Slc2a3: (TS11, RNA in situ) PMID:1289053
- Slc34a2: (TS15, RNA in situ) PMID:19233126; (TS13, RNA in situ) PMID:19233126; 1 more
- Slc34a3: (TS13, RT-PCR) PMID:19233126
- Smad1: (TS11, RNA in situ) PMID:11566864
- Smad9 (SMAD family member 9): (TS11, RNA in situ) PMID:11566864
- Snai1: (TS13, RNA in situ) PMID:21972064
- Sod1: (TS11, RNA in situ) PMID:17786570
- Sod2 (superoxide dismutase 2, mitochondrial): (TS11, RNA in situ) PMID:21710439
- Sox2: (TS11, immunohistochemistry) PMID:28682643; (TS11, RNA in situ) PMID:21185279
- Sox21: (TS11, RNA in situ) PMID:26491013
- Spint1: (TS21, immunohistochemistry) PMID:27385010
- St14: (TS20, immunohistochemistry) PMID:27385010
- Stra6: (TS11, RNA in situ) PMID:10727869
- Syna: (TS13, RNA in situ) PMID:21972064; (TS13, RNA in situ) PMID:23830620
- Synb: (TS13, RNA in situ) PMID:21972064
- T: (TS12, RT-PCR) PMID:16545989
- Tagln: (TS11, knock-in reporter) PMID:20428474
- Tasor: (TS11, RNA in situ) PMID:28839193
- Tcf7: (TS11, RNA in situ) PMID:8223271
- Tead1: (TS21, RNA in situ) PMID:9671946; (TS17, RNA in situ) PMID:9671946
- Tead2: (TS17, RNA in situ) PMID:9671946
- Tead3: (TS21, RNA in situ) PMID:9671946; (TS17, RNA in situ) PMID:9671946
- Tead4 (TEA domain family member 4): (TS17, RNA in situ) PMID:9671946
- Tes: (TS11, knock-in reporter) PMID:17937400; (TS11, RNA in situ) PMID:17937400
- Tet1: (TS13, RNA in situ) PMID:29108636
- Tet2: (TS13, RNA in situ) PMID:29108636
- Tet3: (TS13, RNA in situ) PMID:29108636
- Tfap2c: (TS13, immunohistochemistry) PMID:31067460; (TS11, RNA in situ) PMID:9765260; 1 more
- Tfdp1: (TS13, immunohistochemistry) PMID:12588846; (TS11, immunohistochemistry) PMID:12588846
- Tgfb1: (TS17, RNA in situ) PMID:2015789
- Tle3: (TS11, RNA in situ) PMID:8989517
- Tmed2: (TS11, RNA in situ) PMID:20178780
- Utf1: (TS12, RNA in situ) PMID:9524124; (TS15, RNA in situ) PMID:9524124; 1 more
- Vps26a: (TS11, RNA in situ) PMID:1638986
- Wtap: (TS11, knock-in reporter) PMID:18224709
- Zdhhc13: (TS13, RNA in situ) PMID:25478910
- Zdhhc17: (TS13, RNA in situ) PMID:25478910
- Zmiz2: (TS11, RNA in situ) PMID:18053775
- Zscan10: (TS11, RNA in situ) PMID:16971461

Further genes annotated to more specific terms (27):
Akap17b Bmp2 Ccn1 Cited1 Dppa3 Flt1 Gata1 Gata2 Gcnt2 Grn H19 Igf2 Irx3 Ly6a Mest Mixl1 Ndrg1 Pdgfa Pou3f1 Rhox6 Runx1 Sfmbt2 Smad5 Smarca4 Tbx20
Tbx3 Zic3

Structure: chorion
Identifier: EMAPA:16112
Parent terms: part of extraembryonic component
Child terms with annotated genes: chorion ectoderm (35); chorion mesoderm (14); chorion mesenchyme (5)
